Organism: Homo sapiens
Source: Enrichr library DepMap WG CRISPR Screens Broad CellLines 2019
Set type: genes whose CRISPR knockout reduces the fitness of a cancer cell line
Resource: https://depmap.org/

Genes (458):
MBNL1, SOS1, KRTAP10-11, NSMCE4A, HNRNPF, ZNF506, TRIP12, ARID2, FBN3, CASTOR3P, ALG9, COA5, CEP120, DLG5, PSME2, CALCOCO1, KIF18B, TMED5, MICB, STAMBP, AKIRIN1, ASF1B, PRAMEF20, SPRR2G, WNT10B,
TNS2, OST4, KCNG1, MBD6, NUMBL, AMY2A, GASK1B, MAP3K11, OR7G2, RAB13, DPF2, CYP2F1, UBALD2, SET, AHCYL1, MBD3L2, PDZK1IP1, RNF115, C1orf74, WASHC2C, PTMA, GTF2I, ZEB1, NCOA2, PRKAA2,
CYP4F2, FIMP1, OR5K3, SETBP1, JAK1, GFPT1, ATP5PO, PARP10, MAP2K7, CIC, GOLGA8N, CHTF18, TSPAN31, RMND5A, NFATC2IP, OR10A4, CRIPT, ZFP41, LARP1, MGA, ZNF285, ORAI1, NANOG, MRPL22, SLC2A1,
CCNP, C19orf25, GPI, SCARB1, EGLN2, SLC16A1, SYNE4, UBE2E1, AGPAT1, SERF2, OR2T33, RRAGA, TRIP11, ARMH3, NDUFAF1, RHEB, CRAMP1, PGAP2, CSH2, WASHC3, OR51M1, KDM5A, MAPK15, RASD2, CCDC63,
CREBZF, GALE, UGP2, SCGB1D1, P2RX4, ESYT1, CLDN19, ZNF599, OGDHL, SCYL1, CCDC85B, DERL2, CHP1, BRD9, PRKAR1A, DDI2, PRAMEF17, FIRRM, KRTAP4-7, GPR137C, RAB3A, ACOT12, ZC3HC1, EED, EBPL,
GID8, NUP37, B3GNT2, ZNF527, POU2AF1, PCNX3, H4C12, MARCHF5, TPM4, GPR61, CLPB, UBE2J2, OSBPL9, TRIM54, MS4A6A, CDH1, HNRNPUL2, MIB1, NRG3, USP21, ZNF780B, IRS2, PRMT7, COG6, CCNC,
ASIP, SMARCC1, GTF3C3, SETD1B, IFNA13, HK2, PXN, DAXX, MRPS2, RAB7A, RPL13A, WDR83OS, IFNL1, B4GALT7, STAT3, MED27, S100A11, CCER2, PSENEN, TP53, SLC22A25, CCDC106, PRLHR, ADAR, EFR3A,
EXT1, SPSB2, ATP5MGL, PLEKHN1, VPS26A, MCRS1, WDR54, GTF2F1, TSC22D2, PDCD6IP, HCFC1R1, BRD8, APLP1, PABIR1, SYVN1, ASPHD1, PCIF1, CHST4, PEPD, ARMC6, AP3B1, LCN1, FOXK1, SUN5, MCEE,
SMAD7, VPS16, NDUFAF7, ASH2L, TRIM29, PFAS, SEC23B, SPTSSA, KIFC1, RITA1, DIP2B, OR6B2, SHISAL2A, CXCL17, CDC25B, BHLHE41, MOGS, EIPR1, ST3GAL1, IRS1, CIT, MARCKS, BTF3, CDR2, MAPK14,
PAICS, VPS39, MTA2, EFNA3, SLC35B2, NCOA4, UAP1, SBSN, ARL8B, DNM1, VWCE, EIF4E2, RBM4, GATA3, UBE2G2, PPIAL4D, DLST, ACD, DET1, ARMC10, ESPN, ZNF33B, SLIRP, MAEA, ZCCHC2,
MAF, EP300, POTEH, VPS54, BRPF1, AKT2, SLBP, DOLPP1, TPH2, KRT6A, SSR3, MPDU1, CARM1, MIMS1, TXNL1, CYP2S1, BLOC1S3, PI4KB, PIEZO1, RAX2, MDC1, IBA57, PMM2, MRPL24, POMP,
FBXO11, PF4, NUTM2B, TMEM165, IQCF1, RAB18, SNRPB2, DCAF6, UBE2J1, CEBPA, LYPD4, HOXC4, AGO2, DERL1, MRPS15, ATP2C1, BBS1, RPP25L, ZNF578, IQCB1, MAPKAP1, TENT5B, CS, GPC2, NUP58,
PPP1R14A, LGALS14, HERPUD1, ALG8, HNRNPLL, ARID4A, DMRTA2, NPIPB6, MEN1, COX6B1, SEPHS1, RCOR2, GGT1, ARHGAP45, TUSC2, SAA1, UXS1, GATAD2B, LIAS, EMC6, KIF20A, RAB1B, CYP27B1, PUM2, CA7,
OR6C6, WBP1L, KMT2B, CCDC134, BAZ2A, MRPL11, SDHAF1, EPC2, KDELR1, ZSCAN2, ATXN7L3, FSAF1, UQCC1, HSP90AB1, CST6, CNPY2, HS6ST1, FADS2, PPP6R3, HNRNPA1, SOX10, ATP1B3, AGFG2, EPC1, REXO2,
MT1G, MT2A, NFYA, PHF24, IGF1R, H3C1, YBX3, IRF4, FAM234B, TMEM208, FAM186A, TM9SF2, AAAS, SLC4A1AP, ATG16L1, SLC39A9, ABHD17A, CAMLG, RANBP10, FTH1, RTN2, IQCC, KRTAP10-1, SOCS5, SYT15,
FAM120A2P, BAG2, TRABD2B, LGI1, PANK3, MPND, MEF2C, ARID1A, PRDM1, MAPRE1, FGFR3, DYRK1B, MTCH2, TMEM174, GTF2H5, VPS52, TEPSIN, EYA3, ALG12, PEX1, GATAD1, EXOC2, PLEKHF1, UNC119B, DPH2,
CAMKK2, XRCC1, RAB10, HLCS, POLQ, ATF1, TIAL1, SPOCD1, ADSS2, TEKT2, SYNCRIP, PTDSS1, GLS, TVP23C, RBM15, BRD2, CCND2, PHLDB3, TM9SF3, TM9SF4, MIX23, PPP1R37, OAT, UBL7, IFT57,
CHST8, TMED10, ANKRD11, DMKN, TREML2, ACTR5, ZNF414, SLC33A1, VPS36, FFAR2, SMPD3, STX4, FAM20B, RAB11FIP3, KDM1A, CCDC12, OR1E2, MED25, ZNF688, PRODH2, IFNA17, SLC7A6, ATIC, SLC4A5, ARID3B,
KRTAP10-3, TMT1A, DNAJB11, STXBP3, VAPA, EXT2, CTSH, UGDH

Set: KMS-34
